Organism: Homo sapiens
Source: ChEA3 tissue library, hematopoietic
Content: genes co-expressed with the factor in samples of this tissue

Co-expressed genes (300):
DLX5, BARX1, ONECUT2, ZIC2, SP9, LGR4, FOXA1, UQCRFS1P2, EEF1A1P5, KCNQ3, ASS1, CTD-3074O7.7, PPP1R27, NKX2-2, ANXA4, HS6ST2, RET, FIBCD1, HMX2, RP11-506K19.1, FLRT1, DLX1, HMX3, HOXA11, CHST4,
NTSR1, OR1F1, EPB41L3, PRELID2P1, ELOVL2, SDC2, IRX3, GJA3, TFAP2A, PLPPR3, AHRR, DLX4, CAMSAP3, EPOP, RP11-201K10.3, WNT6, PSAT1, MYO6, DUSP5P1, BMI1, WNT7B, SOX14, RP11-350O14.18, OTX2, LIFR,
KIRREL2, NEUROG3, C2CD4C, PTPRN2, RPL4, KLK4, KCNS3, TSPAN1, EEF2, PDLIM1, SOX2, AR, TSKS, ASPNAT, ALDH1L2, STEAP1, GLO1, EHF, SMTNL2, STX19, CLDN8, UBE2SP1, JPH2, RP11-108F13.2, COL2A1,
NPNT, MRPL50P2, POU5F1, EEF1A2, SIX6, DUSP9, SLC2A12, GPC4, GS1-304P7.2, CD70, CPNE4, WBP1LP2, PCDHA13, KIF1A, NKD2, UBL4B, PABPC1, GPC3, GS1-304P7.1, FOLH1, NKX6-1, AMELX, LPCAT1, GSTM3P1, SATB2,
SLC7A2, STXBP5L, KITLG, HOXC13, HCN2, NXF3, XPOT, SLC4A4, EMILIN3, TP73, CYP4F34P, DPP4, RP11-1J11.1, NF1P7, FOXD4, HOMER3, RP11-132A1.6, RP11-311B14.1, KLK3, RP11-726G23.12, RP5-1173P7.1, SMIM10L2A, SIX1, TMEFF2, PIP,
MYL1, AIG1P1, PRDM13, WNT10B, RP11-386M24.5, RP11-64K7.1, RPL41P2, TOMM20, PRELID3BP8, TGFB2, ABHD17AP6, KCNN2, OR11H3P, SMARCA1, RP11-22B10.3, PEG10, TMEM54, RP11-744O11.2, GABRB2, RP11-641D5.1, AK2, POU3F2, ANKRD30A, RP11-294C11.11, TMEM132E,
SHOX2, PLPPR1, OR1F12P, VARS1, KCNG3, HOXC4, RP1-27C22.1, PCDHA1, PALM3, CH507-9B2.4, OR6L2P, PHACTR3, PCDHB12, GBX1, RPL13AP5, SPINK7, SOX21, POU2AF2, SNX18P5, STEAP2, GPRC5B, LINGO1, CTB-63M22.1, CBX8, SMC4,
OR51C1, CCNO, SHISA3, UACA, HOXA10, RPL6, PTGES3, STAC3, PCDHB5, MYBPC1, APOC2, ZNF519P2, CDS1, SYPL2, RPL7P16, RP11-689E3.2, RP11-810K23.7, DACH1, KLK2, ATP8A2P1, SLC4A11, DNAH8, MAOA, TMEM59L, EIF4A1,
IRX5, KCNF1, NDUFB10P2, PACSIN3, RP11-59K5.1, RPS23P8, TTC6, CEBPA, MTND1P21, ADGRL2, OR11J5P, PGAM1, TRIM9, SOBP, RP11-142C4.4, CERS1, RPS15AP34, DNAH5, IL20RA, RPS2, SHMT2, GABRA5, AP001342.1, SSBP4, PRSS35,
FCAMR, AGKP1, TPT1P11, IPO7, RP11-159J3.1, BEX1, AC073109.2, RP11-350J20.9, TPT1, ST6GALNAC5, BOP1, GJB1, PCDHGB1, RP11-810K23.9, ISM1, LDHAL6EP, UBE2FP2, RP11-326I11.1, MTCO1P28, ART5, NECTIN3, RP11-512G4.1, AIDA, SLC9A2, PTPN13,
C1QBP, SALL3, PCDHA7, SLC38A11, RCOR2, ACTG1, RP11-752P2.2, DHX37, GOLGA2P7, GOLM1, LHX2, OR1F2P, AC018892.3, MTND5P16, MB, SLC45A2, PCDHA3, AFDN, CDKN2C, KCNS1, ZBTB33, RNF148, TSPAN12, VAX2, CICP13,
USP9YP6, PPP1CC, CAMSAP2, PPFIA2, UBA2, RP11-178C3.8, CKS1BP3, NDFIP2, MTND5P5, KCTD3, GDF1, RANBP3L, HNRNPA3, C1QL4, SEMA3G, OCSTAMP, CTC-830E23.1, HOXD13, RPS24, PCDHGC5, DAZL, AMACR, CNN2P12, UGT1A3, PLK5

Transcription factor: HOXA13 (homeobox A13)
